lumichrome
Homo sapiens, DSigDB

Evidence: text mining of abstracts

Genes named with it (6):
- DECR1 (2,4-dienoyl-CoA reductase 1): PMID 21720919, 21602576, 23747529, 22722929, 20967245, 22722101
- FOXC2 (forkhead box C2): PMID 19697021, 21265736, 22505691, 22451648, 24176318, 24278408
- GHR (growth hormone receptor): PMID 22052907, 22722101, 24256032, 20093143, 24817153, 20836540
- NDUFA5 (NADH:ubiquinone oxidoreductase subunit A5): PMID 22607129, 21808026, 21885438, 22052907, 23747529, 22722101
- PDC (phosducin): PMID 23127834, 23576738, 23954244, 24122485, 20675447, 22080340
- TAS2R62P (taste 2 receptor member 62, pseudogene): PMID 21265736, 22505691, 23322638, 24176318, 21030591, 24278408
